# ubiquitin-like protein peptidase activity

Organism: Canis lupus familiaris
Source: Gene Ontology annotations
Aspect: molecular function
Evidence codes: IEA electronic annotation

An isopeptidase activity that cleaves ubiquitin or ubiquitin-like proteins (ULP; e.g. ATG8, ISG15, NEDD8, SUMO) from target proteins.

Genes annotated directly (3):
- USP31 (ubiquitin specific peptidase 31): enables, IEA
- USP43 (ubiquitin specific peptidase 43): enables, IEA
- USP50 (ubiquitin specific peptidase 50): enables, IEA

Further genes annotated to more specific terms (106):
- A0A8I3MBE8
- A0A8I3MU41
- A0A8I3N564
- A0A8I3NBQ5
- A0A8I3NC61
- A0A8I3S643
- ATXN3 (ataxin 3)
- BAP1 (BRCA1 associated deubiquitinase 1)
- COPS5 (COP9 signalosome subunit 5)
- CYLD (CYLD lysine 63 deubiquitinase)
- DESI2 (desumoylating isopeptidase 2)
- EIF3F (eukaryotic translation initiation factor 3 subunit F)
- EIF3H (eukaryotic translation initiation factor 3 subunit H)
- FUNDC2 (FUN14 domain containing 2)
- JOSD1 (Josephin domain containing 1)
- JOSD2 (Josephin domain containing 2)
- LOC119868753 (probable ubiquitin carboxyl-terminal hydrolase FAF-X)
- LOC119868881 (ubiquitin carboxyl-terminal hydrolase 17-like protein 6)
- LOC119869165 (ubiquitin carboxyl-terminal hydrolase 17-like protein 6)
- LOC119869187 (ubiquitin carboxyl-terminal hydrolase 17-like protein 6)
- LOC119874734 (ubiquitin carboxyl-terminal hydrolase 17-like protein 6)
- LOC119877067 (ubiquitin carboxyl-terminal hydrolase 17-like protein 6)
- LOC119878356 (ubiquitin carboxyl-terminal hydrolase 17-like protein 6)
- LOC119878383 (ubiquitin carboxyl-terminal hydrolase 17-like protein 6)
- LOC119878700 (ubiquitin carboxyl-terminal hydrolase 17-like protein 6)
- LOC119878915 (ubiquitin carboxyl-terminal hydrolase 17-like protein 6)
- LOC610150 (lys-63-specific deubiquitinase BRCC36-like)
- MINDY1 (MINDY lysine 48 deubiquitinase 1)
- MINDY2 (MINDY lysine 48 deubiquitinase 2)
- MINDY3 (MINDY lysine 48 deubiquitinase 3)
- MINDY4 (MINDY lysine 48 deubiquitinase 4)
- MINDY4B (MINDY family member 4B)
- MPND (MPN domain containing)
- OTUB1 (OTU deubiquitinase, ubiquitin aldehyde binding 1)
- OTUB2 (OTU deubiquitinase, ubiquitin aldehyde binding 2)
- OTUD1 (OTU deubiquitinase 1)
- OTUD3 (OTU deubiquitinase 3)
- OTUD4 (OTU deubiquitinase 4)
- OTUD5 (OTU deubiquitinase 5)
- OTUD6A (OTU deubiquitinase 6A)
- OTUD6B (OTU deubiquitinase 6B)
- OTUD7A (OTU deubiquitinase 7A)
- OTUD7B (OTU deubiquitinase 7B)
- OTULIN (OTU deubiquitinase with linear linkage specificity)
- PSMD14 (proteasome 26S subunit, non-ATPase 14)
- SENP1 (SUMO specific peptidase 1)
- SENP2 (SUMO specific peptidase 2)
- SENP3 (SUMO specific peptidase 3)
- SENP5 (SUMO specific peptidase 5)
- SENP6 (SUMO specific peptidase 6)
- SENP7 (SUMO specific peptidase 7)
- SENP8 (SUMO peptidase family member, NEDD8 specific)
- STAMBP (STAM binding protein)
- STAMBPL1 (STAM binding protein like 1)
- TANK (TRAF family member associated NFKB activator)
- TNFAIP3 (TNF alpha induced protein 3)
- UCHL1 (ubiquitin C-terminal hydrolase L1)
- UCHL3 (ubiquitin C-terminal hydrolase L3)
- UCHL5 (ubiquitin C-terminal hydrolase L5)
- UFSP2 (UFM1 specific peptidase 2)
- USP1 (ubiquitin specific peptidase 1)
- USP10 (ubiquitin specific peptidase 10)
- USP11 (ubiquitin specific peptidase 11)
- USP12 (ubiquitin specific peptidase 12)
- USP13 (ubiquitin specific peptidase 13)
- USP14 (ubiquitin specific peptidase 14)
- USP15 (ubiquitin specific peptidase 15)
- USP16 (ubiquitin specific peptidase 16)
- USP18 (ubiquitin specific peptidase 18)
- USP19 (ubiquitin specific peptidase 19)
- USP2 (ubiquitin specific peptidase 2)
- USP20 (ubiquitin specific peptidase 20)
- USP21 (ubiquitin specific peptidase 21)
- USP22 (ubiquitin specific peptidase 22)
- USP24 (ubiquitin specific peptidase 24)
- USP25 (ubiquitin specific peptidase 25)
- USP26 (ubiquitin specific peptidase 26)
- USP28 (ubiquitin specific peptidase 28)
- USP3 (ubiquitin specific peptidase 3)
- USP30 (ubiquitin specific peptidase 30)
- USP32 (ubiquitin specific peptidase 32)
- USP33 (ubiquitin specific peptidase 33)
- USP34 (ubiquitin specific peptidase 34)
- USP35 (ubiquitin specific peptidase 35)
- USP36 (ubiquitin specific peptidase 36)
- USP37 (ubiquitin specific peptidase 37)
- USP38 (ubiquitin specific peptidase 38)
- USP39 (ubiquitin specific peptidase 39)
- USP4 (ubiquitin specific peptidase 4)
- USP40 (ubiquitin specific peptidase 40)
- USP42 (ubiquitin specific peptidase 42)
- USP44 (ubiquitin specific peptidase 44)
- USP46 (ubiquitin specific peptidase 46)
- USP47 (ubiquitin specific peptidase 47)
- USP48 (ubiquitin specific peptidase 48)
- USP49 (ubiquitin specific peptidase 49)
- USP5 (ubiquitin specific peptidase 5)
- USP53 (ubiquitin specific peptidase 53)
- USP54 (ubiquitin specific peptidase 54)
- USP7 (ubiquitin specific peptidase 7)
- USP8 (ubiquitin specific peptidase 8)
- USPL1 (ubiquitin specific peptidase like 1)
- VCPIP1 (valosin containing protein interacting protein 1)
- YOD1 (YOD1 deubiquitinase)
- ZRANB1 (zinc finger RANBP2-type containing 1)
- ZUP1 (zinc finger containing ubiquitin peptidase 1)

Identifier: GO:0019783
Synonyms: small conjugating protein-specific isopeptidase activity; small conjugating protein-specific protease activity; ubiquitin-like hydrolase activity; ubiquitin-like protein-specific isopeptidase activity; ubiquitin-like protein-specific protease activity; ubiquitinyl-like hydrolase activity
Parent terms: is a peptidase activity
Child terms with annotated genes: deSUMOylase activity (5); deNEDDylase activity (4); ISG15-specific peptidase activity (1); ubiquitin-like protein-specific endopeptidase activity (4); deUFMylase activity (1); deubiquitinase activity (100)
